Gene set: cone dystrophy
Organism: Homo sapiens
Source: Enrichr library OMIM Expanded
Set type: genes associated with a disease
Resource: http://www.omim.org/downloads

Genes (86):
- LHB (luteinizing hormone subunit beta)
- RGS18 (regulator of G protein signaling 18)
- DRD1 (dopamine receptor D1)
- FUS (FUS DNA/RNA binding protein)
- IGF1R (insulin like growth factor 1 receptor)
- TSHB (thyroid stimulating hormone subunit beta)
- ARNT (aryl hydrocarbon receptor nuclear translocator)
- ARHGEF4 (Rho guanine nucleotide exchange factor 4)
- PPARA (peroxisome proliferator activated receptor alpha)
- CDX2 (caudal type homeobox 2)
- NHERF1 (NHERF family PDZ scaffold protein 1)
- CDK1 (cyclin dependent kinase 1)
- THRA (thyroid hormone receptor alpha)
- CEBPA (CCAAT enhancer binding protein alpha)
- FOS (Fos proto-oncogene, AP-1 transcription factor subunit)
- RPGR (retinitis pigmentosa GTPase regulator)
- STAT3 (signal transducer and activator of transcription 3)
- OPRD1 (opioid receptor delta 1)
- PTPRK (protein tyrosine phosphatase receptor type K)
- CXCR2 (C-X-C motif chemokine receptor 2)
- CTNNB1 (catenin beta 1)
- CREB1 (cAMP responsive element binding protein 1)
- NR2F1 (nuclear receptor subfamily 2 group F member 1)
- COD2 (cone dystrophy 2 (X-linked))
- CREBBP (CREB binding lysine acetyltransferase)
- HNF4A (hepatocyte nuclear factor 4 alpha)
- HNF1B (HNF1 homeobox B)
- LHCGR (luteinizing hormone/choriogonadotropin receptor)
- PTGIR (prostaglandin I2 receptor)
- HNF1A (HNF1 homeobox A)
- HMGA2 (high mobility group AT-hook 2)
- GUCY2D (guanylate cyclase 2D, retinal)
- CACNA2D4 (calcium voltage-gated channel auxiliary subunit alpha2delta 4)
- RLBP1 (retinaldehyde binding protein 1)
- PTK2 (protein tyrosine kinase 2)
- CSNK2A1 (casein kinase 2 alpha 1)
- AHR (aryl hydrocarbon receptor)
- PRKACA (protein kinase cAMP-activated catalytic subunit alpha)
- PLAG1 (PLAG1 zinc finger)
- CCND1 (cyclin D1)
- CTBP1 (C-terminal binding protein 1)
- CGA (glycoprotein hormones, alpha polypeptide)
- GUCA1A (guanylate cyclase activator 1A)
- ADRB2 (adrenoceptor beta 2)
- ADCY1 (adenylate cyclase 1)
- GIPC1 (GIPC PDZ domain containing family member 1)
- PDE6H (phosphodiesterase 6H)
- GNAQ (G protein subunit alpha q)
- GTF2B (general transcription factor IIB)
- ADORA2A (adenosine A2a receptor)
- CRHR1 (corticotropin releasing hormone receptor 1)
- HSP90AA1 (heat shock protein 90 alpha family class A member 1)
- JAK1 (Janus kinase 1)
- TFAP2A (transcription factor AP-2 alpha)
- GNAI2 (G protein subunit alpha i2)
- PIK3R1 (phosphoinositide-3-kinase regulatory subunit 1)
- RCD1 (retinal cone dystrophy 1)
- POU2F1 (POU class 2 homeobox 1)
- GNAS (GNAS complex locus)
- HDAC2 (histone deacetylase 2)
- NCOR2 (nuclear receptor corepressor 2)
- APC (APC regulator of Wnt signaling pathway)
- KPNA2 (karyopherin subunit alpha 2)
- CAV1 (caveolin 1)
- PPP2CA (protein phosphatase 2 catalytic subunit alpha)
- BUB1 (BUB1 mitotic checkpoint serine/threonine kinase)
- AIP (AHR interacting HSP90 co-chaperone)
- TSHR (thyroid stimulating hormone receptor)
- VIPR1 (vasoactive intestinal peptide receptor 1)
- AKAP13 (A-kinase anchoring protein 13)
- SMAD1 (SMAD family member 1)
- NFKB1 (nuclear factor kappa B subunit 1)
- AXIN2 (axin 2)
- MEN1 (menin 1)
- JAK2 (Janus kinase 2)
- EP300 (EP300 lysine acetyltransferase)
- CSNK2A2 (casein kinase 2 alpha 2)
- EGFR (epidermal growth factor receptor)
- PTPN13 (protein tyrosine phosphatase non-receptor type 13)
- IQGAP1 (IQ motif containing GTPase activating protein 1)
- PTPRU (protein tyrosine phosphatase receptor type U)
- DRD2 (dopamine receptor D2)
- ADCY5 (adenylate cyclase 5)
- ADCY2 (adenylate cyclase 2)
- RELA (RELA proto-oncogene, NF-kB subunit)
- CAV3 (caveolin 3)
